protein serine kinase activity
Gallus gallus, Gene Ontology annotations

Catalysis of the reactions: ATP + protein serine = ADP + protein serine phosphate.

Identifier: GO:0106310
Synonyms: protein-serine kinase activity
Parent terms: is a protein kinase activity
Aspect: molecular function
Evidence codes: EXP inferred from experiment; IEA electronic annotation; ISS sequence or structural similarity

Genes annotated directly (3):
- CDK1 (cyclin dependent kinase 1): enables, EXP PMID:2188731; IEA
- SIK1 (salt inducible kinase 1): enables, EXP PMID:11027514; IEA
- STK11 (serine/threonine kinase 11): enables, IEA; ISS

Genes annotated directly: enables, IEA (31):
- PRKD1 (protein kinase D1)
- MAPK4 (mitogen-activated protein kinase 4)
- STK10 (serine/threonine kinase 10)
- MAP2K2 (mitogen-activated protein kinase kinase 2)
- DSTYK (dual serine/threonine and tyrosine protein kinase)
- CSNK1G1 (casein kinase 1 gamma 1)
- SGK1 (serum/glucocorticoid regulated kinase 1)
- RIPK4 (receptor interacting serine/threonine kinase 4)
- CSNK2A2 (casein kinase 2 alpha 2)
- MAPK8 (mitogen-activated protein kinase 8)
- PAK4 (p21 (RAC1) activated kinase 4)
- MASTL (microtubule associated serine/threonine kinase like)
- TAOK3 (TAO kinase 3)
- MOS (v-mos Moloney murine sarcoma viral oncogene homolog)
- SRPK1 (SRSF protein kinase 1)
- RPS6KA5 (ribosomal protein S6 kinase A5)
- PRKG2 (protein kinase, cGMP-dependent, type II)
- PIM3 (pim-3 oncogene)
- MAPK10 (mitogen-activated protein kinase 10)
- PINK1 (PTEN induced putative kinase 1)
- CSNK1D (casein kinase 1 delta)
- PLK1 (polo like kinase 1)
- CAMK2D (calcium/calmodulin dependent protein kinase II delta)
- SIK2 (salt inducible kinase 2)
- TTBK1 (tau tubulin kinase 1)
- RPS6KA1 (ribosomal protein S6 kinase A1)
- CSNK1A1 (casein kinase 1 alpha 1)
- MAPK9 (mitogen-activated protein kinase 9)
- ULK3 (unc-51 like kinase 3)
- CSNK1E (casein kinase 1 epsilon)
- STK40 (serine/threonine kinase 40)

Genes annotated directly: enables, ISS; IEA (10):
BRAF, CDK9, CHEK1, CSNK2A1, DYRK2, LIMK1, LIMK2, PRKDC, RAF1, STK4
